microRNA set: GO0004459 l lactate dehydrogenase activity
Species: Homo sapiens
Database: miEAA, miRWalk GO mature

microRNAs (18):
- hsa-let-7c-5p
- hsa-miR-100-5p
- hsa-miR-185-5p
- hsa-miR-186-3p
- hsa-miR-197-3p
- hsa-miR-20a-5p
- hsa-miR-221-3p
- hsa-miR-23a-3p
- hsa-miR-320c
- hsa-miR-324-5p
- hsa-miR-331-3p
- hsa-miR-33a-5p
- hsa-miR-34a-5p
- hsa-miR-375-3p
- hsa-miR-378a-3p
- hsa-miR-615-3p
- hsa-miR-766-3p
- hsa-miR-935
